Organism: Homo sapiens
Source: BloodGen3 blood transcription modules
Method: co-expression across 16 blood transcriptome conditions

Genes (31):
MARCHF1, ADSS2, ARL6IP6, ATP5PB, C3orf38, CDC42SE2, CNBP, CNIH1, FNTA, GABPA, GOLM2, LOC390466, LOC643357, LOC644762, LOC647349, LOC649555, LOC652489, LOC653226, LYPLA1, OSTC, PRDX3, PSMA1, PSMD6, SFR1, SLC25A40,
SUMO2, TNFAIP8, TSNAX, TVP23B, TVP23C, UBA3

Module: M12.12 Oxidative stress
Module aggregate: A25
